Organism: Homo sapiens
Source: ChEA3 tissue library, breast
Content: genes co-expressed with the factor in samples of this tissue

Co-expressed genes (300):
RPSAP39, FAM197Y2, FAM197Y6, IBTK, KRT8P21, RP11-1365D11.1, RP11-666A1.4, AC006427.2, KBTBD13, TAS2R15P, DNM1P38, RP11-529P9.1, CTD-3020H12.3, CTB-23I7.1, ZNF646P1, MMD2, KRT18P12, RP4-738P15.4, RBBP4P3, RP11-529A4.9, PHB2P1, OPN5, RP11-448G4.2, RP4-735N21.1, OR5AQ1P,
RP11-135M8__A.1, AC004840.8, TMA16P2, PANK2, SUMO2P4, AC007115.3, PPATP2, RP11-15D14.1, RP11-166J5.1, KB-1410C5.1, LLNLF-18A12.1, RP11-62L10.1, RP11-313I2.7, RP11-398A8.1, AC073387.2, VN2R9P, ROBO2P1, RP11-333E13.4, RP11-371E8.2, EIF4EBP2P1, RPL18AP2, SS18L2P2, RP11-863N1.4, CYCSP41, GU182353.1,
RP11-68L18.2, OR7E43P, AC093063.2, LL22NC03-30E12.10, FXYD4, RP11-358N4.6, RP11-831F12.3, RP11-322L17.1, RP11-317F20.2, RETNLB, RP11-69I13.1, WT1, CTB-60E11.11, CEACAM18, FAM170B, XXBAC-BCX105G6.11, RP11-267C16.2, TMCO2, ELF4, RP11-63K6.5, MTND5P4, IL36RN, TMEM151A, RP3-495O10.1, RP11-454K7.2,
CYCSP12, RP11-485C11.1, GRXCR2, RPL17P49, CTSL3P, RPL23AP44, NKX2-1, IGLV3-4, RRM2P4, C1QTNF4, AP000859.4, ERICH6B, OR5BR1P, ATP5MFP3, MTHFD2P3, RPL23AP2, UMODL1, RBISP1, PLA2G4E, GS1-115M3.4, HSD3BP3, AC006994.3, CXCL1P1, FTH1P24, XXBAC-BPG637J10.3,
RP11-588D3.1, RPL7P41, MYT1, HSP90AB3P, LL22NC03-30E12.11, RP11-305A4.5, RPL35AP22, RP11-279O22.1, NOS1AP, RP1-253B10.2, HMGB3P17, TAS2R63P, EIF4EBP2P2, NUP58P1, OR3A5P, BMP8A, RP11-210L7.1, RP11-49P4.7, RP1-95L4.2, ATE1OSP, OR11H12, RP11-451F20.1, RP11-397J20.1, FNTAP2, HCG4,
RP11-759A9.2, RP11-708L7.7, OSCP1, OR13C1P, RP11-432M8.11, OR3A4P, SLC22A6, ETDB, DRAXINP1, RP11-350E12.4, ST13P20, CRPP1, RP11-63E16.1, GNRH2, LINS1, AKAP4, RP1-276J11.2, GRIFIN, RSPH6A, NXNP1, RP11-14I17.1, CTD-2375G15.1, RP1-169P22.2, VWCE, PPP1R26P2,
RP11-475I24.7, UBTFL10, NRIP2, SPMIP2, OR4Q1P, SLC22A16, RP11-294C11.9, CTD-2014B16.1, PRAMEF20, MOB2, ZGRF1, TBC1D28, NF1P11, RP11-323C15.1, OR8F1P, RP11-44K6.5, IL38, VN1R33P, HDAC1P1, RPL5P5, BMP6P1, MTCO2P25, ZNF519P1, PIGCP2, RP11-359P18.6,
ATP6V0CP2, CBLL2, SIRT2, MAST3, RBPJL, HSPD1P1, KCNB1, WBP1LP1, SOHLH1, HNRNPA1P18, CCL27, KRABD5, SLC6A6P1, RP11-690C23.4, OR11J2P, RP3-497J21.1, HSPD1P8, RPSAP68, SNRPGP20, RP5-1106E3.1, COMMD4, AC138472.4, BSNDP1, RP11-351E7.2, NPSR1,
CLN8, SLC39A12, RP11-310K10.1, MTND5P7, PKD2L1, PRAMEF33, RP11-344N17.9, GLB1L3, CYP4F44P, RP11-74K11.1, RP11-448N11.2, TMEM61, RASA4CP, ZP1, RP11-169K17.2, KRT18P17, CT45A2, RP11-432M24.4, PRR34, IGHVIII-5-2, WRAP73, KCNK9, RP11-63A23.2, PGAM1P6, RP11-359P18.7,
RP3-406A7.5, DNAH10OS, SPATA31E1, RP11-366M4.8, HMGB1P28, KRT73, DENND1B, OR4N3P, KRTAP12-2, FAM180B, RP11-496I2.7, RP11-706O15.8, DNAJC19P4, RP11-151G12.2, RP11-65B23.5, RP11-56P9.11, OTOP2, CCDC172, RP11-403P14.1, RP11-478C6.2, RP11-778D9.9, RP11-220H4.2, AC010492.5, NLRP8, RP11-395E19.4,
OR8B4, AKR1C8, RP11-290I21.2, ST13P19, RP11-131M6.1, SPATA31D5P, FBXO24, ZNF859P, PRSS48, CT45A8, RP11-609L3.2, CALCP, MARCKSL1P1, NDUFB5P1, PIGF, SRBD1, RP11-386G11.11, GGT4P, MTCYBP5, XXYAC-YM21GA2.1, RBM28, RP11-503I22.2, MTATP6P30, OR4H6P, AC008132.14,
RP11-603B24.1, ZC3H14, LETMD1, HYCC2, RP11-1109M24.7, BSNDP2, RP11-54J7.2, RP1-191J18.65, NUTF2P5, RPL23AP85, TEKTL1, CT45A9, NLGN3, HMGN1P17, VWA5B1, PGPEP1L, EXO1, OR13C4, RP11-89K18.1, KLC3, COX18, EDDM3DP, RP11-691F15.1, LAG3, NRG4

Transcription factor: ZNF860 (zinc finger protein 860)
